Gene list: periventricular stratum of r3Ve
Species: Mus musculus (genes given as human orthologs)
Database: Harmonizome dataset Allen Brain Atlas Adult Mouse Brain Tissue Gene Expression Profiles
Set type: tissue
Association: gene-tissue associations by differential expression of gene across tissues
Measurement: gene expression by in situ hybridization

High expression (851):
AZGP1, LGALS2, CDX4, PPA1, RNF212, IGSF23, NXPE2, OGDHL, SOX21, STARD9, TMEM252, CLMB, NDUFAF7, CYP7A1, GRSF1, LRPPRC, MRPS10, DDX52, MRPL52, CKB, NDUFA10, PID1, PM20D1, C1QBP, NDUFA5,
TBXT, SLC16A1, UQCR10, STIP1, CIAPIN1, BBS4, ENO3, RABGAP1, IDH3B, OR6F1, USP8, PPP2R2D, TSPAN12, DEXI, CDS1, PLEKHM2, WARS1, APOO, TMEM135, MIX23, TRIM7, RECQL4, DLST, SLC10A6, PDE12,
VPS29, PCOLCE2, SMG8, ANKRD34B, ATG3, YRDC, PRKDC, NDUFA3, COPS7A, SRP19, ITPKB, RHOQ, ATXN10, DYNLT3, MAP3K4, ADGRV1, LIMD1, ZNF169, CPEB2, RPH3A, DDX59, GATA1, APOL2, KLRD1, FAIM2,
CPLX1, TTC33, DDX49, NAP1L4, DMGDH, PRMT9, GAN, PARG, TRPM7, SHLD1, SUSD1, RAB33B, ATP5PO, VDAC1, GGA3, IFNLR1, NARS1, TET2, RPS17, MOB2, OGDH, TCAIM, ODR4, KCNH2, FYTTD1,
CCDC174, NDUFAF5, IGFBP2, COQ6, IVD, ITSN1, SALL4, KRT73, RABEP1, SQSTM1, CEP85, PAIP1, BBOF1, LRRC3C, SCARF2, TYMP, PGK1, NANOS3, PSTK, SARS1, FBXO7, DGLUCY, OSGIN2, ZNF106, MAP1LC3B,
ATP13A2, MPC2, CENPC, CCDC51, PRDM11, AUH, KIFC3, CD69, MAP2K7, KYAT3, NT5C3B, PLEKHN1, CHCHD10, WNT6, TTR, PPP1CB, LRRC71, PRMT3, DHX37, NIPA2, BOD1L1, RASSF4, SCO1, TTC39B, NIPA1,
FBXO40, MRS2, CA5A, PYROXD2, KLHL9, FANCM, TSPYL4, RHOV, GLS2, SUCNR1, ADPRH, ZNF326, TBX15, ESRRG, HADHB, TRNP1, ZNHIT2, ARSK, FKBP2, DDX1, USP34, PFKFB3, MAP3K9, ELOVL5, TEDC1,
PTRHD1, CLSTN2, GLRX3, NAGLU, RNASEH1, FAM81B, POM121L2, IFITM5, ING5, UHMK1, ZNF329, AQP1, RNF152, MRPL34, EIF4E2, LAMTOR2, KL, PLEKHH2, TMX2, DDX47, RGP1, KATNIP, RIT2, DMXL1, SH2D1B,
CS, DTNBP1, ERCC5, BICD2, PIF1, MRPS7, HAGHL, HPS3, SAR1B, CLN8, SLC25A39, FUT9, PIK3CB, QRSL1, CLGN, LRRC27, CCDC43, TTLL7, EMB, ARHGEF11, LRRCC1, MFN2, KDM5D, PSMB9, DTX3L,
GPATCH11, AQP11, PHKG2, TMEM151B, ACY3, TMEM207, SPATA33, FOXR1, CDR2L, SLC4A8, FAM216A, SCML4, RASEF, GPX2, COX5A, DBX1, NICN1, TUBB1, HPDL, TMEM250, GLB1L3, PGP, MOB4, MRPS6, INMT,
PDHB, PIGQ, ISCU, OSTN, VEGFD, FAM135A, RLIM, HERPUD1, PABPC1L, SLC34A2, PNPO, SHARPIN, LOXL2, BICD1, CYCS, TLR8, FCHSD1, STAB2, PSMF1, LVRN, TMEM61, TRMT2B, CAND1, MTRF1L, FRMD5,
PANX2, TTC23L, HIGD2A, ECM1, FBXL15, TRMT1L, MUL1, LLGL1, ARHGAP15, PRKAR2A, CHCHD7, MVB12A, ZNF398, ERAL1, GSPT1, DOCK11, RIDA, PLCL1, OSBPL7, FGF18, NOM1, EBAG9, IL7R, C16orf86, ATG2A,
EIF4E, AHCYL2, PITRM1, TTC9C, GPX4, SMC1A, FOXO4, MRPL37, ADPRM, DHPS, NTAQ1, BLOC1S5, SMG6, PATJ, VPS41, FNDC5, BLTP3A, PCDHB1, FAM91A1, ATAD2B, TBC1D15, LETM1, TMC5, SMAD1, BAP1,
MPC1, CNST, AEN, SH2D3C, KRT34, SPAG9, MRM1, ATP5F1C, MRPL13, PAK4, TMEM208, CABLES2, EXOSC1, SH3BGRL2, SLC36A1, C19orf53, DNAJB14, COG7, CDKL1, DNAJA2, LRRC59, ANKRD26, HSPA4L, USP20, ODF1,
COQ5, TRIM72, ACP1, ZBTB4, GPBP1L1, SAT2, ACAD9, ELAVL2, MON1A, RNF157, CLUH, EIF5B, NECAP1, CEP43, DNAJC9, GAS6, PSMC1, DCUN1D1, SLC25A3, MRPL18, RALGPS1, PC, IKBKG, RRAGA, PGS1,
PAPSS1, RIC3, GOT2, POLR2J, DGUOK, MS4A5, PIKFYVE, PPHLN1, MISO1, OVCH2, TAS2R60, CHPF, PSMD5, OPA1, MSGN1, SUSD3, UNC5A, ARL6IP6, POFUT2, SLC24A5, DVL3, MAP1LC3A, ZNF692, IGHMBP2, RP1,
SPDL1, NDC1, RTRAF, NDUFA2, REEP1, NDUFB2, SLC31A1, ACAD11, SCN1A, MECR, TDP2, YIF1B, DHRS13, BRI3, CTNNA1, PDZD8, CENPN, RBPJ, UBE2R2, ATP5MF-PTCD1, ATAD3A, GOT1, MTHFD1, CFLAR, KIAA1614,
SNX14, GPAT4, NDUFB10, MRPL20, GIMAP1-GIMAP5, CORO6, DMAC2, MROH1, LDHD, SS18L2, AMIGO1, COL16A1, DDX21, DEPDC5, POLDIP3, TNS1, MIF, BAG5, SYMPK, NAT10, SLC39A13, SLC10A3, LRBA, DACH1, SLC25A33,
PGAP6, PANK4, SEC23A, RXFP4, KLHDC2, TMEM106A, ADAMTSL2, MAVS, NDUFS1, PIGT, AK3, IPO4, FANCA, KCNJ1, FXYD4, TRAPPC4, INHBA, EEF1E1, ELOVL7, DNMT3B, SOSTDC1, KCNQ2, PCNX3, MYH10, NPM3,
PDCL3, IBTK, HYKK, TPT1, LSP1, MDH1, SHCBP1L, DRC2, DRC7, ING1, NDUFS8, DCUN1D5, SCN4A, FUNDC1, ITPKC, WWP1, RABAC1, PMEPA1, RUNX3, KLHL11, KCNA7, SRP68, MKRN2OS, NIT1, MMEL1,
MRPL3, ARMCX6, RAP1GAP2, HDHD2, RAB3A, USP33, C6orf118, DHX36, DNAJA3, SFXN4, ZUP1, UBQLN4, SF3B2, UBA3, TLR5, NSRP1, ACAT2, GLRA4, PRKAR1A, BCL2L14, TOMM22, WASF3, C1orf146, PHOX2A, FSIP2,
KLK14, SNX27, MGRN1, SALL1, STRA6, NT5C1A, USP5, ADGRE1, SCN8A, RND2, RNF128, FBXO33, TYK2, CDV3, TTN, STOX2, NUAK2, PVALB, ABHD2, GREB1L, LRRC10B, LDAH, RPP30, TRPV6, DIPK1B,
TCHHL1, ATP5F1D, NEK9, ZDHHC3, CHCHD2, SRM, CDAN1, WDR7, CSDE1, RNF145, RABGEF1, THOC7, SLC35D2, ALDH5A1, RNF34, ANGPTL6, ATG14, CTSB, ALG1, MCCC2, TSTD1, HAS3, ZBTB40, STAU2, DIP2C,
MRE11, CNTFR, HELQ, DCUN1D3, CLIC3, KIAA2013, SLC24A2, ALKBH6, ST8SIA1, HCCS, HECTD1, GTPBP3, SELENOO, NPC1, BCKDHB, PHF1, KCNA3, PIP5KL1, OR6B1, EPHB2, PEX16, ATXN2, DCAF11, BRI3BP, FNDC4,
PPTC7, MRPL46, UQCRHL, GDAP1L1, MARK1, MSANTD3, SLC9D1, RNF19A, ACBD5, DNPEP, BATF, DSTYK, ZNF597, FGF16, ATP5MG, GANC, FDX1, CIMIP2B, PALS1, LRRC72, SUDS3, NDUFV1, ASAH2, COX4I1, PABIR1,
DCT, BLTP3B, LMNTD2, RIMKLA, TMEM41B, PRR32, NKPD1, JAK3, ZBTB25, FXYD1, TCIRG1, NKIRAS1, VSIG10, UROD, C12orf56, AOPEP, RINL, OTC, PRDX5, ARID3A, GADD45GIP1, TSFM, TAF11, KLHL29, YPEL4,
RNF141, MYH14, DYNLT2B, BRD7, METTL15, PYROXD1, HMBOX1, UMODL1, GTF3C6, NRBP1, SENP5, FOXJ3, SNUPN, CGNL1, NAA15, TMCO6, CBY3, KCNG4, SRXN1, TIGAR, TCN2, PPIB, ESRRB, ACO2, ANAPC2,
P3H2, RAB11A, HEATR3, SLC44A1, NDUFB8, CLEC4F, NABP1, ABRAXAS2, PAFAH1B3, NDUFB5, HIRA, PJVK, EXOC3L1, KRT32, TM4SF1, MSH2, SLC35B3, ZCRB1, ABCB7, EIF3J, ZNF397, ALG10, HHATL, NOXRED1, EMC4,
MED30, MKNK2, CC2D1B, SELENOS, CKLF, TCAF2, AKAP12, SVOPL, METTL3, CAB39L, SMCO2, CLDN1, ABHD12, STEAP2, FOLR1, PIGX, ANKS1A, TRAPPC8, C1orf74, CYSLTR1, CSTF1, S1PR4, CASP14, CCT3, SDSL,
LAMTOR3, NPLOC4, ORC4, SIAH2, SUCLA2, LIMK2, SIGLEC8, CDC5L, KRT222, TONSL, SLC60A2, SLC37A4, CNOT2, SUCLG1, SULF1, CLDN2, C11orf97, TAMM41, ILRUN, TDRP, DNAAF6, SLBP, ESF1, GPR143, AGPAT3,
AQP5, KLHDC8A, SDHB, COX7B, PLEKHG3, KLF1, BABAM1, ABCF2, UQCR11, KLC4, ST3GAL1, POLD4, MIGA1, GALNT12, DNAJC1, TIMM23, NDUFA8, PPCDC, ARL14EP, NDUFAB1, MEN1, LIMS1, BPNT1, SCAPER, AIP,
CLK3, GFI1, RRAGC, ARHGEF37, TAF4, VWCE, ZBTB49, CCNH, SERPINE1, MAPRE3, ATP5MK, MYL1, TECRL, ALDH2, ZNF274, RCOR2, CXCR6, NFE2L1, SPICE1, PPP2R2A, PBXIP1, CSRP2, KCND1, TTC21A, MRPL51,
NME2, DDX60, STX8, GTPBP10, NAPB, CHPF2, IL1A, PACRG, RPS27A, TMEM184C, NDUFA1, IMPA1, TRAK1, CABP7, SDHD, ANKRD35, C6orf47, LRRC14, CCDC169-SOHLH2, GLRB, SPARCL1, ANGPT4, PEX6, USP44, BRS3,
RWDD1, ZCCHC2, MTMR7, TMA7, TCHP, OCIAD1, RNF4, ING3, METAP1, C8G, DENR, TMEM186, KIF2B, BRF2, HMOX1, COPRS, EIF5A2, TUBGCP6, LRP8, TICRR, SCRN2, SH3GL1, BCL6B, ACYP2, ENPP4,
TYSND1

Low expression (584):
PCDHGA12, MCM3, SLC16A11, ACSF3, KLK12, KRI1, SMC4, TSPAN14, RYR1, ARPP21, PDE6A, UCMA, VSIR, CNGA1, KCNQ5, MISP, UHRF1, LLGL2, SELL, NATD1, TNRC18, MID1IP1, SLC38A11, RNPC3, SGCZ,
CALB1, JPH4, MYADM, PROC, RPAP2, IFT57, DHFR, RIMS3, POLR3H, DAB1, TMEM144, SSH2, RAD54B, ZFP36L1, P3H3, CDK19, NME3, AMACR, ZMAT5, RMDN2, BRINP1, RAD51AP1, INPP1, ARG1, POLR2C,
KLHL3, PLPPR5, AP5M1, PLB1, DPF1, MCPH1, RSPO3, THAP1, FHIT, ETS2, SMPD3, UBXN2A, ARF3, GSC, CUL2, GDF2, UNK, SECISBP2L, RIMS2, FERMT1, FOXD4, BNIP2, SUSD5, BNC1, KCNB1,
EPN2, L3MBTL3, KIAA1328, EEPD1, RASSF1, ZFPM2, FBP2, FLI1, RNASE12, IFIT1B, LSM6, SECTM1, E2F2, CDKN1B, RAB5C, ADA, MUC15, C1QTNF9B, ZEB2, LIPG, SHANK3, PQBP1, CCN3, KCNJ6, ANKS4B,
GRPR, GNMT, CBLC, MYBPH, ILKAP, MARCKSL1, SLC49A4, SLC35F4, LXN, IGSF8, KLHL10, TLE3, CINP, HOXC12, CDCA3, SLC9A9, PODNL1, DOK3, TRPM1, RNF144B, HDDC3, LAP3, EPCAM, MYH4, SLCO2A1,
C3AR1, TMEM91, CYB5B, SQOR, MANSC1, NOP16, COL22A1, DGKK, FGG, ARX, PLEKHG5, LPAR4, THAP2, CD3D, CYRIA, GLOD4, VASH1, SLA2, NCAPH, TMEM213, ALX1, ENOX1, IPO13, RELN, CDKL5,
PSMA8, RFLNB, UBE2C, ILK, PCDH17, SPATA2L, NUPR1, LRRC25, ITM2B, RORB, CD86, RCC1, DLGAP1, NEIL3, SLC6A6, VSIG10L, DYRK1B, PLA2G2F, LHX2, EMC2, OR8H1, SLC1A2, MYOZ1, LITAF, CRACDL,
OSR2, RCAN1, FIGLA, APPBP2, EXD1, PNMT, IL34, SLC13A5, SERPINA1, SLC17A4, CAMK2A, CD38, XRCC2, XPO1, MOGAT2, PPWD1, HOXB4, MANSC4, HGD, TGFB1I1, GALNT5, CD300E, ESM1, ZPR1, ERG,
DBX2, FGF4, AADAT, CBR3, MOV10, CALHM5, MPO, LMBR1, HIGD1C, SIX3, UGT1A3, SLC31A2, UQCRQ, TTC8, SMTNL2, GRK5, HEXB, DNAJC17, P2RY12, CD37, ARG2, IL18R1, ZSCAN20, H2AC15, S100G,
GBP5, PCDHA7, SOX8, PPP1R9B, BRD3, ARHGEF26, PARD6B, STMN4, SAP130, MTERF4, MPZL1, RSBN1, CD5, OPLAH, ARHGAP17, GRIK1, ARHGAP1, SPINK1, FAM241B, SMPD4, DERA, CA4, PRKAR2B, LOXL4, GOLGA7,
SP3, TMCC3, SAXO1, TMC8, SHTN1, REG3G, GABRB1, GAP43, MARVELD1, NECAP2, RAMP1, CRADD, MYO1G, CD180, BPIFB3, USF1, HIP1, ANKRD34A, LIX1, TREM1, NME4, CYP21A2, CPA4, RHBDL3, FOS,
RBPJL, ZSWIM1, ANKS1B, METAP2, SORCS3, RBM19, DUSP6, USP28, GLIPR1L2, DGKG, EFNA5, ACO1, SEC63, HIVEP2, WNT9A, CCDC27, BDNF, COL25A1, UVRAG, OCIAD2, DHCR7, ACTL9, SPIB, SNX24, PTPN2,
LSM11, ADGRF2P, SSH3, CRLS1, NCOR1, PCSK1, KIF4A, PELI1, RARS2, DCAF12L2, E2F1, SERPINB13, EFHB, SERPINA10, CHST9, NXNL1, CCDC59, TRHDE, TRPS1, GABRP, RPS19, LRATD1, MICAL1, ETV4, SGIP1,
GPRIN1, AP3D1, EIF3M, MMP21, HSPA12B, TMEM248, EFCAB6, DNASE1, PES1, TM7SF3, LAMC1, SERGEF, SEMA3F, KRT14, KCNK16, ESYT2, NADK, ZNF496, NPY, XIRP2, PTDSS2, MBL2, CRY2, MXD4, STC1,
GRIN2B, DSG1, EXOC3L4, CNOT3, ROR2, PDE1A, MRTFB, AQP3, DPY19L3, RABL2A, POU5F1, KLK9, GALNT15, PDLIM7, CBX2, AUP1, PTPN4, ANKRD13C, NFE2, KCNMB4, KCNH5, MYOD1, SSTR4, SLC68A1, CACNA1G,
NABP2, ABHD12B, NEUROD4, TOMM6, RAD51D, RP1L1, GSTA3, DNTTIP1, DAGLA, RBL1, NOS2, CCN4, CA3, CLPS, HACD2, TXNDC9, ZNF22, CYP26A1, CYP1A1, RRH, PTPDC1, KRAS, SSTR1, OR2T8, CYBA,
NAA35, ZDHHC6, MAP2K1, MLF2, GIN1, TENT5D, SERPINI2, CELF3, CDC20, TENM4, RPS6KB1, SMARCC1, CHRM1, PCDH18, PDE4B, PCDHA2, RNF8, RASL10A, GAB3, KDM4B, FAIM, CD300LB, PRSS23, KCNJ2, HTR1A,
NHLH1, PLD4, TRAFD1, OR13A1, SELPLG, PRRG3, OBI1, CYB561D1, SYPL2, NFIX, XRN2, CEP95, SLC17A9, SLC8A1, CPSF7, APBB1IP, ETV5, IER3IP1, PKDREJ, CASP4, TMEM97, KCNV2, PIP5K1A, MPP3, VEZF1,
SPINT1, DUSP10, CCL2, CCL28, CACNA1E, TMEM174, EVA1C, HRAS, BHLHA15, CYBB, GATA2, SOX2, FHL5, SLC35A1, GABRA4, AGER, CSNK2A1, RLN1, QPCTL, RUNDC1, EID1, GPR17, PER1, ZNF865, MOS,
SERP2, DSCAML1, TAOK1, LHFPL2, GALC, ILF2, STK32C, CYP46A1, CD300C, UBAP2, IL2RB, NOL3, MTPN, CDHR2, RBM39, GJB2, MPP2, CIAO3, COMMD7, GRHL1, KPTN, SLFN5, KAT2A, PIWIL1, SNRNP70,
PRMT2IP, GPR153, NTM, ARHGAP19, PLAC1, LOC102288414, PAPOLG, HSPA1L, EID2B, RHEBL1, SKA2, ARHGAP28, EIF4EBP2, DTX4, LINGO1, NR3C1, ABL1, MTMR9, BCL11B, DCTPP1, NEMP1, KCTD4, RFC3, NARS2, AADAC,
FOXH1, SIRPA, CLDN7, WASHC1, FRAT1, MPZL2, POLR1H, LTF, VTI1B, HS1BP3, ZMYND11, SAP18, STAT5B, DNTT, HARS2, TBC1D16, FGD2, DCLRE1B, TMEM196, RPL11, GLOD5, FSCN1, FNDC9, KMT2C, RELL1,
CARD11, CXCL13, MYBPC2, MRNIP, SSR3, PACRGL, KDM6A, TTLL3, CCN5, MCEMP1, ZNF786, CNPY4, MMP17, HEPACAM, EXTL3, GCH1, ADH4, RALGDS, TBR1, NAT8B, PNLIPRP2, TOP2A, METTL8, NEURL1, PNPLA1,
CREB5, FAM53A, NFU1, ISX, ARL14, OR9A2, OR4K2, NUMBL, MYLIP
